microRNA set: HS3ST2
Species: Homo sapiens
Database: miEAA, NPInter mature

microRNAs (24):
hsa-miR-1182 hsa-miR-1278 hsa-miR-146a-3p hsa-miR-151a-3p hsa-miR-183-3p hsa-miR-203a-3p hsa-miR-206 hsa-miR-2114-3p hsa-miR-216b-5p hsa-miR-224-3p hsa-miR-23a-3p hsa-miR-23b-3p hsa-miR-29b-1-5p hsa-miR-3158-3p hsa-miR-3161 hsa-miR-3192-5p hsa-miR-425-3p hsa-miR-450b-3p hsa-miR-526b-3p hsa-miR-562 hsa-miR-601 hsa-miR-653-5p hsa-miR-665 hsa-miR-93-3p
